Structure: distal medullary amacrine neuron Dm2
Species: Drosophila melanogaster
Database: Alliance of Genome Resources curated wild-type expression
Description: Distal medullary wide-field amacrine neuron whose cell body is located in the cell body rind of the medulla. It terminates with a small bushy arbor with mixed terminal morphology in layers M3-M6B. The arbors in M6B extend into neighboring columns on the dorsal side. The small arbors cover 2 columns in M6 and one in the other layers. It is cholinergic (Konstantinides et al., 2022).
Identifier: FBbt:00003769
Synonyms: Dm2
Parent terms: is a distal medullary amacrine neuron; is a Notch OFF hemilineage secondary neuron; is a adult cholinergic neuron; is a optic lobe wide-field columnar neuron

Genes expressed here (1):
- Dll (Distal-less): (adult stage, in situ reporter) PMID:18403201
